Therapeutic Target Database, clinical trial target

Drugs by highest clinical status
Phase 1: ACHN-975 (modulator)

Function: Catalyzes the hydrolysis of UDP-3-O-myristoyl-N-acetylglucosamine to form UDP-3-O-myristoylglucosamine and acetate, the committed step in lipid A biosynthesis.
EC number: EC 3.5.1.108
Synonyms: UDP-3-O-acyl-N-acetylglucosamine deacetylase; UDP-3-O-[R-3-hydroxymyristoyl]-N-acetylglucosamine deacetylase; Hae-influ UDP-3-O-acyl-GlcNAc deacetylase
Gene: Hae-influ lpxC
Target: Haemophilus influenzae Acetylglucosamine deacetylase (Hae-influ lpxC)
